GO term: NAD+ biosynthetic process
Species: Sus scrofa
Database: Gene Ontology annotations
Description: The chemical reactions and pathways resulting in the formation of nicotinamide adenine dinucleotide (NAD+), a coenzyme that interconverts with its reduced form, NADH, in many redox and catabolic reactions. NAD+ is derived from various sources including vitamin B3.
Identifier: GO:0009435
Synonyms: NAD (oxidized) biosynthesis; NAD (oxidized) biosynthetic process; NAD (reduced) biosynthesis; NAD (reduced) biosynthetic process; NAD anabolism; NAD biosynthesis
Parent terms: is a purine nucleotide biosynthetic process; is a nicotinamide nucleotide biosynthetic process; is a NAD+ metabolic process
Child terms with annotated genes: 'de novo' NAD+ biosynthetic process from L-tryptophan (8); NAD+ biosynthetic process via the salvage pathway (5)
Aspect: biological process
Evidence codes: IBA biological aspect of ancestor; IEA electronic annotation

Genes annotated directly (2):
- NAMPT (nicotinamide phosphoribosyltransferase): involved in, IEA; IBA
- QPRT (quinolinate phosphoribosyltransferase): involved in, IEA; IBA

Genes annotated directly: involved in, IEA (10):
- ASPDH (aspartate dehydrogenase domain containing)
- EEF1D (eukaryotic translation elongation factor 1 delta)
- HAAO (3-hydroxyanthranilate 3,4-dioxygenase)
- KMO (kynurenine 3-monooxygenase)
- KYNU (kynureninase)
- NADSYN1 (NAD synthetase 1)
- NAPRT (nicotinate phosphoribosyltransferase)
- NMNAT1 (nicotinamide nucleotide adenylyltransferase 1)
- NMNAT2 (nicotinamide nucleotide adenylyltransferase 2)
- NMNAT3 (nicotinamide nucleotide adenylyltransferase 3)

Further genes annotated to more specific terms (5):
- NMRK2 (nicotinamide riboside kinase 2)
- IDO2 (indoleamine 2,3-dioxygenase 2)
- SLC25A51 (solute carrier family 25 member 51)
- IDO1 (indoleamine 2,3-dioxygenase 1)
- AFMID (arylformamidase)
